HP_EPIRETINAL_MEMBRANE
Homo sapiens, MSigDB 2026.2.Hs, Human Phenotype Ontology

Epiretinal membrane. An epiretinal membrane is a thin sheet of fibrous tissue on the surface of the retina along the inner limiting membrane. It appears as a greyish semi-translucent avascular membrane over the internal limiting membrane (ILM) on the surface of the retina. [https://orcid.org/0009-0006-4530-3154, PMID:32809538]

Exact source: HP:0100014

Members (13):
- C1QTNF5 (C1q and TNF related 5)
- CTNNB1 (catenin beta 1)
- FZD4 (frizzled class receptor 4)
- HGSNAT (heparan-alpha-glucosaminide N-acetyltransferase)
- HLA-A (major histocompatibility complex, class I, A)
- LRP5 (LDL receptor related protein 5)
- NDP (norrin cystine knot growth factor NDP)
- NF2 (NF2, moesin-ezrin-radixin like (MERLIN) tumor suppressor)
- NLRP3 (NLR family pyrin domain containing 3)
- NOTCH3 (notch receptor 3)
- TRNT1 (tRNA nucleotidyl transferase 1)
- TSPAN12 (tetraspanin 12)
- ZNF408 (zinc finger protein 408)
